Organism: Xenopus tropicalis
Source: Gene Ontology annotations
Aspect: biological process
Evidence codes: IBA biological aspect of ancestor; IEA electronic annotation

Genes annotated directly (3):
- tmbim6 (transmembrane BAX inhibitor motif containing 6): involved in, IBA
- hspb8 (heat shock protein family B (small) member 8): acts upstream of or within, IEA | involved in, IBA
- tp63 (tumor protein p63): involved in, IBA

Further genes annotated to more specific terms (29):
- amfr (autocrine motility factor receptor)
- atf6 (activating transcription factor 6)
- atf6b (activating transcription factor 6 beta)
- cdk5rap3 (CDK5 regulatory subunit associated protein 3)
- derl1 (derlin 1)
- derl2 (derlin 2)
- dnajc10 (DnaJ heat shock protein family (Hsp40) member C10)
- edem2 (ER degradation enhancer, mannosidase alpha-like 2)
- edem3 (ER degradation enhancer, mannosidase alpha-like 3)
- eif2s1 (eukaryotic translation initiation factor 2 subunit alpha)
- erlec1 (endoplasmic reticulum lectin 1)
- ern1 (endoplasmic reticulum to nucleus signaling 1)
- ern2 (endoplasmic reticulum to nucleus signaling 2)
- herpud1 (homocysteine inducible ER protein with ubiquitin like domain 1)
- hspa5 (heat shock protein family A (Hsp70) member 5)
- hspd1 (heat shock protein family D (Hsp60) member 1)
- os9 (osteosarcoma amplified 9, endoplasmic reticulum lectin)
- parp16 (poly(ADP-ribose) polymerase family member 16)
- parp6 (poly(ADP-ribose) polymerase family member 6)
- parp8 (poly(ADP-ribose) polymerase family member 8)
- selenos (selenoprotein S)
- serp1 (stress-associated endoplasmic reticulum protein 1)
- tbl2 (transducin (beta)-like 2)
- tmbim4 (transmembrane BAX inhibitor motif containing 4)
- tmtc4 (transmembrane and tetratricopeptide repeat containing 4)
- vapb (VAMP (vesicle-associated membrane protein)-associated protein B and C)
- wfs1 (Wolfram syndrome 1 (wolframin))
- xbp1 (X-box binding protein 1)
- yod1 (YOD1 deubiquitinase)

GO term: cellular response to unfolded protein
Any process that results in a change in state or activity of a cell (in terms of movement, secretion, enzyme production, gene expression, etc.) as a result of an unfolded protein stimulus.
Identifier: GO:0034620
Parent terms: is a response to unfolded protein; is a cellular response to topologically incorrect protein
Child terms with annotated genes: endoplasmic reticulum unfolded protein response (28); mitochondrial unfolded protein response (1)
